Trametes villosa: curated Gene Ontology annotations
Source: UniProt-GOA
Evidence codes: ISS sequence or structural similarity

hydroquinone:oxygen oxidoreductase activity (molecular function, GO:0052716)
- LCC4 (Laccase-4): enables, ISS
- LCC2 (Laccase-2): enables, ISS
- LCC3 (Laccase-3): enables, ISS
- LCC5 (Laccase-5): enables, ISS
- LCC1 (Laccase-1): enables, ISS

extracellular region (cellular component, GO:0005576)
- LCC4: located in, ISS
- LCC2: located in, ISS
- LCC3: located in, ISS
- LCC5: located in, ISS
- LCC1: located in, ISS
